# respiratory tube development

Organism: Macaca mulatta
Source: Gene Ontology annotations
Aspect: biological process
Evidence codes: IEA electronic annotation

The process whose specific outcome is the progression of the respiratory tube over time, from its formation to the mature structure. The respiratory tube is assumed to mean any tube in the respiratory tract.

Genes annotated directly (2):
- PCSK5 (proprotein convertase subtilisin/kexin type 5): involved in, IEA
- FOXF1 (forkhead box F1): involved in, IEA

Further genes annotated to more specific terms (36):
- ABCA3 (ATP binding cassette subfamily A member 3)
- BAG6 (BAG cochaperone 6)
- BLOC1S6 (biogenesis of lysosomal organelles complex 1 subunit 6)
- BMP2 (bone morphogenetic protein 2)
- BMP4 (bone morphogenetic protein 4)
- BMPR2 (bone morphogenetic protein receptor type 2)
- CCDC39 (coiled-coil domain 39 molecular ruler complex subunit)
- CHI3L1 (chitinase 3 like 1)
- CLDN18 (claudin 18)
- CTSH (cathepsin H)
- CTSZ (cathepsin Z)
- DNAAF1 (dynein axonemal assembly factor 1)
- EPAS1 (endothelial PAS domain protein 1)
- ERRFI1 (ERBB receptor feedback inhibitor 1)
- FBN1 (fibrillin 1)
- FGF10 (fibroblast growth factor 10)
- FGF7 (fibroblast growth factor 7)
- FOXJ1 (forkhead box J1)
- GRHL2 (grainyhead like transcription factor 2)
- ITGA3 (integrin subunit alpha 3)
- LOXL3 (lysyl oxidase like 3)
- NFIB (nuclear factor I B)
- NKX2-1 (NK2 homeobox 1)
- NPHP3 (nephrocystin 3)
- PKD1 (polycystin 1, transient receptor potential channel interacting)
- PKDCC (protein kinase domain containing, cytoplasmic)
- PROX1 (prospero homeobox 1)
- RBP4 (retinol binding protein 4)
- SFTPD (surfactant protein D)
- SLC23A1 (solute carrier family 23 member 1)
- SOX11 (SRY-box transcription factor 11)
- STRA6 (signaling receptor and transporter of retinol STRA6)
- TBX2 (T-box transcription factor 2)
- WNT11 (Wnt family member 11)
- YWHAZ (tyrosine 3-monooxygenase/tryptophan 5-monooxygenase activation protein zeta)
- ZIC3 (Zic family member 3)

Identifier: GO:0030323
Parent terms: is a tube development; is a animal organ development
Child terms with annotated genes: lung development (37)
